# pancreas development

Organism: Xenopus tropicalis
Source: Gene Ontology annotations
Aspect: biological process
Evidence codes: IBA biological aspect of ancestor; IEA electronic annotation; ISS sequence or structural similarity

The process whose specific outcome is the progression of the pancreas over time, from its formation to the mature structure. The pancreas is an endoderm derived structure that produces precursors of digestive enzymes and blood glucose regulating hormones.

Genes annotated directly (6):
- hnf1a (HNF1 homeobox A): acts upstream of or within, IEA
- prox1 (prospero homeobox 1): acts upstream of or within, IEA
- ildr2 (immunoglobulin-like domain containing receptor 2): involved in, IBA
- hnf1b (HNF1 homeobox B): acts upstream of or within, IEA
- selenot (selenoprotein T): acts upstream of or within, ISS
- met (MET proto-oncogene, receptor tyrosine kinase): involved in, IBA

Further genes annotated to more specific terms (9):
- insm1 (insulinoma associated 1)
- rfx6 (regulatory factor X6)
- mnx1 (motor neuron and pancreas homeobox 1)
- nol9 (nucleolar protein 9)
- pax6 (paired box 6)
- rfx3 (regulatory factor X3)
- LOC100486032 (motor neuron and pancreas homeobox protein 1-like)
- pax6l (paired box 6 like)
- pdx1 (pancreatic and duodenal homeobox 1)

Identifier: GO:0031016
Parent terms: is a animal organ development
Child terms with annotated genes: endocrine pancreas development (8); pancreas morphogenesis (1)
